ZNF425 (zinc finger protein 425)
Homo sapiens, ChEA3 tissue library, lung

Content: genes co-expressed with the factor in samples of this tissue

Co-expressed genes (300):
HDIP1, RP11-15J10.8, STX1B, BSND, YBX1P2, SCN11A, LHFPL5, PRRG1, BEND6, COL20A1, LPO, NOS2P3, RNFT2, ACTBP6, TMEM132B, FAM74A4, CARNS1, DNAJB7, RPS7P14, MSANTD1, NACAD, RP4-654H19.2, CCDC150, C2orf81, UBXN2A,
HINFP, PSG11, METTL2B, OPRD1, GPR173, ABCC11, MTO1, LRCH3, RP11-84O12.2, COG8, RP3-455J7.3, ZNF169, HNRNPA3P12, TUBBP1, DTWD2, RP11-749H20.3, CLEC11A, RPL37P2, ALDH1L1, ADAMTS7P4, RP3-406A7.3, RP11-613F7.1, NDUFA9, SLC25A30, C17orf75,
LINC00680, TMEM78, ZNF789, CABYR, SNX15, ATRIP, ARPC3P1, UGGT2, DNAJC1, XRCC2, AC133965.1, IL12RB1, RP11-112N23.1, RP1-274L7.4, PSMD9, LRRD1, DMC1, TMEM169, HSD17B1, CMSS1, CHMP1B2P, TYRO3, CACTIN, SDHAF4, CPT1C,
FAM161A, GOSR1, CIMIP5, PYGO1, CATSPER2, ZNF716, ASCC1, RAB6C-AS1, RP11-203I2.2, SFXN5, TAS2R4, EFCAB6, UTP23, HNRNPA3P4, SMIM12, RPL7P13, SLC7A14, KCNA7, PSG9, ZNF517, CRYBB2P1, RILPL1, FBXO44, TSSC2, NUCKS1P1,
UTP3, SLC16A2, CDH8, FERRY3, ZNF329, RP11-290L7.5, TRMT10A, GVQW1, LTO1, MYT1L, MYH13, ARHGAP22, MTA3, P3H1, CTD-2554C21.2, PCDH11X, ABHD12B, AP5Z1, WTAPP1, ZKSCAN3, RP11-286N22.8, TMEM105, ORC6, VWC2, EPS15P1,
AC008072.1, ANKLE1, GYG2P1, MORN1, SLC35E1, AP5S1, PKD1L2, SERPINA10, ARL10, METTL6, AC110615.1, RARS1, C19orf25, ZNF7, ZNF813, RP11-74M13.4, CTD-2319I12.10, UTP6, TSLIG3C, AC105339.1, SPATA33, TBC1D3P5, LRRTM4, ASB6, DEPDC4,
GABRA4, SLC38A7, TMEM79, RP11-402K9.1, EML6, C9orf85, MYOM3, C12orf60, ATP5MGL, RP11-1021N1.1, RGMA, HRG, NPB, SHC4, CEACAM22P, PRSS40A, CTC-281F24.3, CRIP2, MED9, KATNAL2, CA5A, ZNF445, SPC25, AC004813.1, TBC1D32,
ELOC, GRIN2B, ALG11, ZNF519, DNM1P46, GOLGA6A, TMEM25, MPPED2, UTS2B, CHEK2, CYSLTR1, POLR3D, RXYLT1, ZNF788P, A1BG, IGSF1, FAM135B, DUX4L26, ATP1A4, FOXD4L5, DBF4B, GRAMD4P3, CDC27P1, SLC22A20P, RP11-526D8.7,
CCDC142, UTP11, IQCF3, NAV3, PUS1, PARD6G, SLC27A5, TACO1, RP11-307A17.2, SPTB, ACTR3B, REDIC1, RIMS2, DUX4L19, TBCK, ZNF670-ZNF695, SLITRK5, SC22CB-1E7.1, ELP2, ZNF826P, ZFPL1, PACRGL, CDC42EP5, ZNF419, NANOG,
EYS, HOGA1, LRP1B, TMEM116, RP11-848P1.9, SULT1C5P, RHBDL2, TRIM73, CRPPA, RP11-551L14.4, FBXL18, CFL1P1, L2HGDH, CT476828.21, CT476828.5, SCART1, RAD51D, ZNF594, GLIPR1L2, NOM1, GAPDHP31, PPP5D1P, RP11-308D16.2, AC073333.1, MPLKIP,
CEP89, TBC1D29P, USH2A, METTL8, NIBAN3, AGBL3, DUSP28, CARS1, PSG8, MGAT4C, SRD5A1, NME7, SLCO1A2, SLC24A2, RP3-499B10.3, SEMA4F, CHRM5, RP1-76C18.1, PRDM15, CCDC148, PRKG2, EMC1, ZNF223, ADH4, RP11-169L17.3,
PATE4, POFUT3, DTD2, PDE6A, NKPD1, RP5-1000K24.2, POLR3A, AC009299.4, ANKRD30BP2, COL9A1, GSG1, AC005154.7, TRUB2, VDAC1P8, MTCO1P1, RP11-526A4.1, NUBPL, CNBD2, CEP43, ZSCAN2, C12orf76, RP11-597D13.7, LINC02210, FAM90A12, MYO15A
